Organism: Homo sapiens
Source: ChEA3, Enrichr query co-occurrence library
Content: the 300 genes that most often appear with the factor in gene lists submitted for enrichment analysis

Co-occurring genes (299):
NCOA3, LRIG1, PXDN, HHAT, HOOK2, CHD6, EGR1, PDPK1, BHLHE40, TRAF3, MRTFA, PTP4A3, AURKB, FANCA, NCOR2, CELSR1, TRIO, ARID1B, SRCAP, AUTS2, ZMYND8, EHMT1, FOS, CHD7, COLEC11,
ARID5B, RUNX1, CUX1, ATXN1, IRS2, PLEC, FLNB, FRMD4A, POLR1B, AGO2, PIGU, IGF1R, DPYSL2, SGK1, PITRM1, RPTOR, RNASE12, BACH2, ANKRD11, JARID2, ZMIZ1, HOOK1, NAV2, FASN, DIP2C,
ATP11A, DNMT3A, ITM2C, KMT2C, CDKN1A, BTG2, SYNE2, BRWD1, PGAP3, PRKCSH, PKN1, DUSP12, CTDSP2, NR4A1, CREBBP, MICAL3, BANP, HIVEP3, POLR1G, PLPPR3, RASA3, DLEC1, NAV1, AGAP1, NDRG1,
VEGFA, COL5A1, ARID1A, ZFHX3, GSE1, KDM2B, NLRP6, PDE4D, PIEZO1, NFATC1, TNRC18, DUSP4, CBFA2T3, SSH2, KDM4B, FOSL2, LPP, PTPRS, DDR2, FOXP1, RREB1, SH3PXD2A, MCF2L, AFF3, PFKFB3,
DAB2IP, PRDM2, MLXIP, ITPR1, PDE4DIP, LDLR, BAIAP2, NFIB, NOL6, DNPEP, SYNE1, HDAC4, RERE, FBF1, ITGA6, ANK1, KDM6B, CCDC88C, AHNAK, TNS1, SMAD3, DOT1L, PRKCA, ETS2, LPIN1,
NFIX, GNPDA1, WNK1, TNS3, NRIP1, CXCR4, MELTF, CIT, KMT2B, AKAP13, TCF7L1, KLF6, PPRC1, CELF2, ZBTB40, TACC2, DUSP6, SGK3, JUN, CHEK2, ETV6, LGALS12, ZHX2, TINAGL1, MAD1L1,
VGLL4, TEAD1, MAML3, PMEPA1, CACNA1A, ERC1, BCL6, DST, FOXK1, RHOB, ABCC4, COL4A2, FGFR1, JMJD1C, TRPM2, SPEN, TET3, OBSCN, ARHGAP26, NEDD4L, HS6ST1, JADE2, NSD1, DHX8, CTBP2,
RALGDS, APBB2, ZBTB16, C1D, MSI2, PTCH1, RNF213, IQSEC1, PREX1, NFATC2, FEM1C, KLF7, PRDM16, DDIT4, EGFR, SETBP1, THBS1, NFAT5, BPTF, CHD3, PIK3R1, KLF10, CREM, FBRSL1, TRRAP,
KALRN, NFIA, CROCC, AFF1, CITED2, MYO10, DHX15, PER2, MDM4, VAV2, BAZ2B, NR4A2, BCL2L11, KIF1B, MAST4, GADD45B, ARHGAP21, FNDC3B, CDK6, PHRF1, ANK3, BCL11A, TRPS1, TIAM1, RPS6KA2,
ABCG1, KMT2A, BAZ2A, RARA, TLE3, C2CD2, MAPK8IP3, LRP5, EFNA2, INF2, HOOK3, ZSWIM6, KCNMA1, TNRC6B, RXRA, BCL2, ID1, PITPNM2, EP300, DGKD, SBNO2, CNTNAP2, CCND2, ZFPM1, PRDM10,
USP36, MYH9, PIK3C2B, PTPRF, SDK1, ITPR2, MYO18A, TIAM2, SMIM29, HIP1, FAT1, CHD9, KAT6B, SVIL, DUSP5, BCOR, BCR, RAP1GAP2, AFDN, SIK1, INPP5A, SERPINB8, LRP8, NFIC, YPEL2,
ZFAT, RCAN1, FKBP5, LCOR, JUNB, MAP4K4, MACF1, ATP8A1, SORBS2, FOXN3, KHSRP, SLC38A2, PTPRN2, DGKZ, PDE4B, CREB5, MKI67, PCDHB16, FOXO3, PRKCE, ABCA7, NOTCH1, SORCS2, DNMT1

Transcription factor: PRDM15 (PR/SET domain 15)
